MutLalpha complex
Macaca mulatta, Gene Ontology annotations

A heterodimer involved in the recognition of base-base and small insertion/deletion mismatches. In human the complex consists of two subunits, MLH1 and PMS2.

Identifier: GO:0032389
Synonyms: MLH1/PMS2 complex; MutL-alpha complex
Parent terms: is a mismatch repair complex; is a nuclear protein-containing complex
Aspect: cellular component
Evidence codes: IBA biological aspect of ancestor; IEA electronic annotation

Genes annotated directly (2):
- PMS2 (PMS1 homolog 2, mismatch repair system component): part of, IBA; IEA
- MLH1 (mutL homolog 1): part of, IBA; IEA
